# cardiac neural crest cell development involved in outflow tract morphogenesis (GO:0061309)

Organism: Homo sapiens
Source: miEAA, GO Annotations indirect mature

microRNAs (49):
- hsa-miR-4282
- hsa-miR-6081
- hsa-miR-145-5p
- hsa-miR-4480
- hsa-miR-6515-5p
- hsa-miR-34b-3p
- hsa-miR-98-5p
- hsa-miR-4443
- hsa-miR-199b-5p
- hsa-miR-124-3p
- hsa-miR-6777-5p
- hsa-miR-1343-5p
- hsa-miR-8063
- hsa-miR-21-5p
- hsa-miR-139-3p
- hsa-miR-483-5p
- hsa-miR-410-3p
- hsa-miR-375-3p
- hsa-miR-6889-5p
- hsa-miR-7111-5p
- hsa-miR-1305
- hsa-miR-5003-3p
- hsa-miR-5698
- hsa-miR-214-3p
- hsa-miR-199a-5p
- hsa-miR-7850-5p
- hsa-miR-6797-5p
- hsa-let-7b-5p
- hsa-miR-4723-5p
- hsa-miR-1249-5p
- hsa-miR-4716-3p
- hsa-miR-1-3p
- hsa-miR-524-5p
- hsa-miR-3613-3p
- hsa-miR-6870-5p
- hsa-miR-26b-5p
- hsa-miR-607
- hsa-miR-192-3p
- hsa-miR-200c-3p
- hsa-miR-939-5p
- hsa-miR-26a-5p
- hsa-miR-4698
- hsa-miR-25-3p
- hsa-miR-34a-5p
- hsa-miR-4468
- hsa-miR-6794-5p
- hsa-miR-3175
- hsa-miR-143-3p
- hsa-miR-137-3p
